Costello syndrome
Mus musculus, Alliance of Genome Resources disease annotations

A RASopathy characterized by craniofacial dysmorphology, cardiac defects, mild mental retardation, and high birth weight followed by a failure to thrive and developmental delays.

Identifier: DOID:0050469
Synonyms: CSTLO; faciocutaneoskeletal syndrome; faciocutaneoskeletal syndromes; FCS syndrome; FCS syndromes
Parent terms: is a autosomal dominant disease; is a RASopathy; is a Multiple Abnormalities; is a Craniofacial Abnormalities
Evidence codes: IEA electronic annotation; TAS traceable author statement

Associated genes (3):
- Hras (Hras proto-oncogene, GTPase): implicated, TAS (Hras<tm2Xbr>) PMID:18483625; TAS (Hras<tm1Jaf>) PMID:24057668 | implicated via orthology, IEA based on HRAS (Hsa)
- Rras (RAS oncogene related): implicated via orthology, IEA based on RAS1 (Sce)
- Rras2 (RAS oncogene related 2): implicated via orthology, IEA based on RAS1 (Sce)
